Organism: Homo sapiens
Source: miEAA, NPInter mature

microRNAs (16):
- hsa-miR-4283
- hsa-miR-1266-5p
- hsa-miR-3160-3p
- hsa-miR-92a-1-5p
- hsa-miR-4279
- hsa-miR-345-5p
- hsa-miR-1204
- hsa-miR-3116
- hsa-miR-3197
- hsa-miR-1207-3p
- hsa-miR-132-3p
- hsa-miR-125b-2-3p
- hsa-miR-604
- hsa-miR-887-3p
- hsa-miR-584-5p
- hsa-miR-3202

microRNA set: TMEM139
